negative regulation of biomineral tissue development
Homo sapiens, Gene Ontology annotations

Any process that stops, prevents, or reduces the frequency, rate or extent of biomineral tissue development, the formation of hard tissues that consist mainly of inorganic compounds.

Identifier: GO:0070168
Parent terms: is a negative regulation of developmental process; is a regulation of biomineral tissue development
Regulates: negatively regulates biomineral tissue development
Child terms with annotated genes: negative regulation of bone mineralization (16); negative regulation of tooth mineralization (2)
Aspect: biological process
Evidence codes: IDA direct assay; IEA electronic annotation; ISS sequence or structural similarity

Genes annotated directly (10):
- SOX9 (SRY-box transcription factor 9): involved in, IDA (occurs in aortic valve; part of aortic valve morphogenesis) PMID:22110751; ISS; IEA
- HEY2 (hes related family bHLH transcription factor with YRPW motif 2): involved in, ISS (part of aortic valve morphogenesis); IEA
- HEY1 (hes related family bHLH transcription factor with YRPW motif 1): involved in, ISS
- NOTCH1 (notch receptor 1): involved in, ISS (occurs in aortic valve; occurs in cardiac valve cell; part of aortic valve morphogenesis); IEA
- ROCK2 (Rho associated coiled-coil containing protein kinase 2): involved in, ISS (occurs in aortic valve; part of aortic valve morphogenesis)
- TGFB1 (transforming growth factor beta 1): involved in, IDA (occurs in aortic valve; occurs in cardiac valve cell; part of aortic valve morphogenesis) PMID:26634652; IEA
- GAS6 (growth arrest specific 6): involved in, IDA PMID:20048160
- CDON (cell adhesion associated, oncogene regulated): involved in, IEA; ISS (part of cellular response to vitamin D; occurs in aorta) PMID:36609601
- ROCK1 (Rho associated coiled-coil containing protein kinase 1): involved in, ISS (occurs in aortic valve; part of aortic valve morphogenesis)
- NOS3 (nitric oxide synthase 3): involved in, ISS (occurs in aortic valve; occurs in cardiac valve cell; part of aortic valve morphogenesis); IEA

Further genes annotated to more specific terms (17):
MIR208A ASPN RFLNA SRGN TRPM4 AHSG RFLNB GREM1 ENPP1 BCOR FGF23 PTH ECM1 PTK2B STATH CCR1 CCL3
